# chromatin looping

Organism: Sus scrofa
Source: Gene Ontology annotations
Aspect: biological process
Evidence codes: IEA electronic annotation

A chromatin organization process that starts with the loading of an extrusion motor (by an SMC family complex) onto the chromatin, followed by chromatin extrusion that stops at loop anchoring sites on the chromosome.

Genes annotated directly (2):
- BRD2 (bromodomain containing 2): involved in, IEA
- NIPBL (NIPBL cohesin loading factor): involved in, IEA

Identifier: GO:0140588
Synonyms: chromatin loop assembly; DNA loop extrusion
Parent terms: is a chromatin organization
